# Enlarged fetal cisterna magna

Organism: Homo sapiens
Source: Human Phenotype Ontology gene annotations

The cisterna magna is measured on a transaxial view of the fetal head angled 15 degrees caudal to the canthomeatal line. The anterior/posterior diameter is taken between the inferior/posterior surface of the vermis of the cerebellum to the inner surface of the cranium. An enlarged cisternal magna is defined by an anterior/posterior diameter of 10 mm or more (PMID:16100637).

Genes with this phenotype in their diseases (4):
- FBXL4 (F-box and leucine rich repeat protein 4): mitochondrial DNA depletion syndrome 13 (OMIM:615471, 1/1)
- SNAPIN (SNAP associated protein): neurodevelopmental disorder with structural brain abnormalities and craniofacial abnormalities (OMIM:621393, 1/1)
- ZIC1 (Zic family zinc finger 1): Isolated Dandy-Walker malformation (ORPHA:217, frequent)
- ZIC4 (Zic family zinc finger 4): Isolated Dandy-Walker malformation (ORPHA:217, frequent)

Identifier: HP:0011427
Synonyms: Enlarged foetal cisterna magna
Parent terms: is a Fetal ultrasound soft marker; is a Abnormal fetal central nervous system morphology
